GO term: NAD+ biosynthetic process
Species: Caenorhabditis elegans
Database: Gene Ontology annotations
Description: The chemical reactions and pathways resulting in the formation of nicotinamide adenine dinucleotide (NAD+), a coenzyme that interconverts with its reduced form, NADH, in many redox and catabolic reactions. NAD+ is derived from various sources including vitamin B3.
Identifier: GO:0009435
Synonyms: NAD (oxidized) biosynthesis; NAD (oxidized) biosynthetic process; NAD (reduced) biosynthesis; NAD (reduced) biosynthetic process; NAD anabolism; NAD biosynthesis
Parent terms: is a purine nucleotide biosynthetic process; is a nicotinamide nucleotide biosynthetic process; is a NAD+ metabolic process
Child terms with annotated genes: 'de novo' NAD+ biosynthetic process from L-tryptophan (4); NAD+ biosynthetic process via the salvage pathway (4)
Aspect: biological process
Evidence codes: IEA electronic annotation; IMP mutant phenotype

Genes annotated directly (1):
- qns-1 (Glutamine-dependent NAD(+) synthetase;NAD/GMP synthase domain-containing protein): involved in, IMP PMID:23870130; IEA

Genes annotated directly: involved in, IEA (7):
nmat-2, kynu-1, nmat-1, F17C8.9, kmo-1, nprt-1, haao-1

Further genes annotated to more specific terms (1):
- pnp-1 (Purine nucleoside phosphorylase)
